# tolerance induction to self antigen

Organism: Homo sapiens
Source: Gene Ontology annotations
Aspect: biological process
Evidence codes: IBA biological aspect of ancestor; ISS sequence or structural similarity; TAS traceable author statement

Tolerance induction directed at self antigens.

Genes annotated directly (1):
- LYN (LYN proto-oncogene, Src family tyrosine kinase): involved in, TAS PMID:15489917; ISS; IBA

Further genes annotated to more specific terms (1):
- AIRE (autoimmune regulator)

Identifier: GO:0002513
Parent terms: is a tolerance induction
Child terms with annotated genes: central tolerance induction to self antigen (1)
